Organism: Homo sapiens
Source: Harmonizome dataset GeneRIF Biological Term Annotations
Set type: biological term
Association: gene-biological term associations from literature-supported statements describing functions of genes
Measurement: association by literature curation

Genes (8):
- BIRC5 (baculoviral IAP repeat containing 5)
- CTTN (cortactin)
- CXCL8 (C-X-C motif chemokine ligand 8)
- EGFR (epidermal growth factor receptor)
- FSCN2 (fascin actin-bundling protein 2, retinal)
- KRAS (KRas proto-oncogene, GTPase)
- LAMC2 (laminin subunit gamma 2)
- PDPN (podoplanin)

Set: sqcc
